Organism: Homo sapiens
Source: miEAA, GO Annotations indirect mature

microRNAs (119):
- hsa-let-7b-5p
- hsa-miR-1227-3p
- hsa-miR-1228-3p
- hsa-miR-122b-3p
- hsa-miR-1233-5p
- hsa-miR-1236-5p
- hsa-miR-124-3p
- hsa-miR-1265
- hsa-miR-1285-5p
- hsa-miR-1287-5p
- hsa-miR-181c-3p
- hsa-miR-185-5p
- hsa-miR-193a-3p
- hsa-miR-193b-3p
- hsa-miR-21-3p
- hsa-miR-2116-3p
- hsa-miR-26b-5p
- hsa-miR-299-3p
- hsa-miR-302f
- hsa-miR-3064-3p
- hsa-miR-30a-5p
- hsa-miR-3120-3p
- hsa-miR-3125
- hsa-miR-3135b
- hsa-miR-3187-3p
- hsa-miR-3190-5p
- hsa-miR-339-5p
- hsa-miR-342-3p
- hsa-miR-3605-5p
- hsa-miR-3616-5p
- hsa-miR-3622b-5p
- hsa-miR-369-3p
- hsa-miR-374a-5p
- hsa-miR-374b-5p
- hsa-miR-3914
- hsa-miR-3916
- hsa-miR-3919
- hsa-miR-3977
- hsa-miR-4261
- hsa-miR-4272
- hsa-miR-4275
- hsa-miR-4306
- hsa-miR-4432
- hsa-miR-4433b-5p
- hsa-miR-4436a
- hsa-miR-4491
- hsa-miR-4496
- hsa-miR-4529-5p
- hsa-miR-4531
- hsa-miR-4644
- hsa-miR-4646-3p
- hsa-miR-4648
- hsa-miR-4654
- hsa-miR-4657
- hsa-miR-4680-5p
- hsa-miR-4742-5p
- hsa-miR-4747-5p
- hsa-miR-4756-3p
- hsa-miR-4764-5p
- hsa-miR-4765
- hsa-miR-4769-5p
- hsa-miR-4795-5p
- hsa-miR-5000-3p
- hsa-miR-506-5p
- hsa-miR-5192
- hsa-miR-5196-5p
- hsa-miR-539-5p
- hsa-miR-545-3p
- hsa-miR-548a-5p
- hsa-miR-548ab
- hsa-miR-548ad-5p
- hsa-miR-548ae-5p
- hsa-miR-548ak
- hsa-miR-548am-5p
- hsa-miR-548an
- hsa-miR-548ap-5p
- hsa-miR-548aq-5p
- hsa-miR-548ar-5p
- hsa-miR-548as-5p
- hsa-miR-548au-5p
- hsa-miR-548av-5p
- hsa-miR-548ay-5p
- hsa-miR-548b-5p
- hsa-miR-548bb-5p
- hsa-miR-548c-5p
- hsa-miR-548d-5p
- hsa-miR-548h-5p
- hsa-miR-548i
- hsa-miR-548j-5p
- hsa-miR-548k
- hsa-miR-548l
- hsa-miR-548o-5p
- hsa-miR-548p
- hsa-miR-548w
- hsa-miR-548y
- hsa-miR-552-3p
- hsa-miR-5586-3p
- hsa-miR-559
- hsa-miR-5692b
- hsa-miR-5692c
- hsa-miR-573
- hsa-miR-583
- hsa-miR-6124
- hsa-miR-6512-5p
- hsa-miR-6516-3p
- hsa-miR-653-3p
- hsa-miR-6778-5p
- hsa-miR-6809-5p
- hsa-miR-6847-3p
- hsa-miR-6859-5p
- hsa-miR-6882-3p
- hsa-miR-7-5p
- hsa-miR-759
- hsa-miR-764
- hsa-miR-7847-3p
- hsa-miR-7849-3p
- hsa-miR-8054
- hsa-miR-8083
- hsa-miR-873-5p

microRNA set: BLOC-2 complex binding (GO:0036461)
